Organism: Drosophila melanogaster
Source: FlyEnrichr library GO Molecular Function 2018
Set type: genes annotated to a Gene Ontology molecular function

Genes (17):
Aptx Ercc1 mei-9 Msh6 nbs pic RPA1 RPA2 RPA3 RpS3 SMC5 SMC6 Snm1 spel1 Xpac Xpc Xpd

Gene set: damaged DNA binding (GO:0003684)
